Organism: Mus musculus
Source: miEAA, GO Annotations indirect mature

microRNAs (42):
mmu-miR-324-3p, mmu-miR-363-5p, mmu-miR-7b-5p, mmu-miR-764-3p, mmu-miR-3066-5p, mmu-miR-139-5p, mmu-miR-329-3p, mmu-miR-5114, mmu-miR-759, mmu-miR-330-5p, mmu-miR-434-3p, mmu-let-7b-5p, mmu-miR-26a-5p, mmu-miR-1199-5p, mmu-miR-183-5p, mmu-miR-1933-3p, mmu-miR-3065-5p, mmu-miR-425-5p, mmu-miR-340-5p, mmu-miR-1195, mmu-miR-665-3p, mmu-miR-706, mmu-miR-5133, mmu-miR-3089-5p, mmu-miR-298-5p,
mmu-miR-709, mmu-miR-15a-5p, mmu-miR-124-3p, mmu-miR-326-3p, mmu-miR-362-5p, mmu-miR-3099-3p, mmu-miR-301b-3p, mmu-miR-17-5p, mmu-miR-876-5p, mmu-miR-362-3p, mmu-miR-463-3p, mmu-miR-453, mmu-miR-181a-5p, mmu-miR-3082-5p, mmu-miR-804, mmu-miR-3475-3p, mmu-miR-5135

microRNA set: cytoplasmic dynein complex (GO:0005868)
